microRNA set: NONMMUG005206
Species: Mus musculus
Database: miEAA, NPInter mature

microRNAs (8):
mmu-miR-423-3p, mmu-miR-187-3p, mmu-miR-330-5p, mmu-miR-328-3p, mmu-miR-326-3p, mmu-miR-6395, mmu-miR-149-5p, mmu-miR-296-5p
